Organism: Drosophila melanogaster
Source: Gene Ontology annotations
Aspect: biological process
Evidence codes: IBA biological aspect of ancestor; IGI genetic interaction; IMP mutant phenotype; ISS sequence or structural similarity

Genes annotated directly (13):
- Ndc80 (Ndc80): involved in, IMP PMID:17534428
- cmet (CENP-meta): involved in, IMP PMID:10893249
- Nnf1a (Nnf1a): involved in, IGI with Nnf1b PMID:17534428
- Kmn1 (kinetochore Mis12-Ndc80 network component 1): involved in, IMP PMID:17534428
- Nnf1b (Nnf1b): involved in, IGI with Nnf1a PMID:17534428
- Nuf2 (Nuf2): involved in, IMP PMID:17534428
- Spc25 (Spc25): involved in, IMP PMID:17534428
- Cenp-C (Centromeric protein-C): involved in, IMP PMID:17534428
- DCTN2-p50 (Dynactin 2, p50 subunit): involved in, ISS
- Mis12 (Mis12): involved in, IMP PMID:17534428
- Pp1-87B (Protein phosphatase 1 at 87B): involved in, IMP PMID:17306545
- nudE (nudE): involved in, IMP PMID:19417004
- cid (centromere identifier): involved in, IMP PMID:17534428; IBA

Genes annotated directly: involved in, IBA (4):
- aust (australin)
- borr (borealin-related)
- His3.3A (Histone H3.3A)
- His3.3B (Histone H3.3B)

Further genes annotated to more specific terms (4):
Mad1, polo, aurB, chb

GO term: mitotic metaphase chromosome alignment
A chromosome localization process whereby chromosomes are positioned in a specific order and orientation at the metaphase plate (spindle equator), during mitotic chromosome segregation. This alignment ensures that each daughter cell will receive the correct number of chromosomes during cell division.
Identifier: GO:0007080
Parent terms: is a metaphase chromosome alignment; is a mitotic cell cycle process; part of mitotic sister chromatid segregation
Child terms with annotated genes: attachment of mitotic spindle microtubules to kinetochore (5); repair of mitotic kinetochore microtubule attachment defect (1)
